Organism: Homo sapiens
Source: Enrichr library Virus-Host PPI P-HIPSTer 2020
Set type: human proteins that interact, or are predicted to interact, with a virus or viral protein
Resource: http://phipster.org/

Genes (404):
AAK1, ABL1, ABL2, ACVR1C, ACVR2B, AKT1, ALK, APP, ARAF, ARHGEF11, ARHGEF4, ATM, ATP1B1, ATXN3, ATXN7, AURKA, AXL, B2M, BAG3, BARD1, BLK, BLNK, BMPR1A, BMPR2, BMX,
BRAF, BRCA1, BTK, CAB39, CABLES1, CABLES2, CAMK1D, CAMKK2, CAMKV, CCNA1, CCNA2, CCNB1, CCNB2, CCNC, CCND1, CCND2, CCND3, CCNE1, CCNF, CCNG1, CCNI, CCNI2, CCNL2, CCNO, CCNP,
CCNT1, CCNYL3, CD8A, CDK1, CDK2, CDK4, CDK5, CDK5R1, CDK5R2, CDK9, CDKL1, CDKL2, CDKL4, CDKN2A, CELSR1, CHEK1, CHUK, CIT, CNTD1, COQ8A, CPNE7, CSK, CSNK1A1, CSNK1A1L, CSNK1D,
CSNK1E, CSNK1G1, CSNK1G2, CSNK1G3, CSNK2A1, CSNK2A2, CSNK2A3, CTDP1, CTNNB1, CTR9, CTTNBP2, CUL1, DAAM1, DAPK1, DAPK2, DAPK3, DCLK1, DCLK2, DIAPH1, DIPK1A, DIPK1B, DIPK1C, DIPK2A, DIPK2B, DYRK1A,
EGFR, EIF4A3, ELAVL1, ENAH, EP300, EPHA10, EPHA2, EPHA3, EPHA4, EPHA5, EPHA6, EPHA7, EPHA8, EPHB1, EPHB2, EPHB4, EPN1, EPS15, ERBB2, ERBB3, ERBB4, ERN2, ESR1, EVL, EZR,
FASLG, FES, FGFR1, FGFR2, FGFR3, FGFR4, FLT1, FMNL1, FN1, FRK, FYN, G3BP1, GAB2, GAK, GAPDH, GLIS3, GRB2, GRK1, GRK2, GRK4, GRK5, GRK7, GSK3A, GSK3B, GUCY2F,
H3-4, H3C1, HCK, HDAC1, HGS, HIPK3, HIPK4, HLA-DMA, HNRNPA2B1, HOXB2, HSP90AA1, HSPA4, HSPA5, HTATSF1, IGF1R, IKBKB, ILK, INF2, INSR, IRAK1, IRAK3, IRAK4, IRS1, IRS2, IRS4,
ITGA4, ITK, ITPR3, JAK1, JAK2, JAK3, KCNAB1, KDR, KIR3DS1, LATS1, LCK, LILRB1, LILRB2, LIMK1, LMTK3, LRRK1, LRRK2, LY6G6F, LYN, MACF1, MAK, MALT1, MAP2K1, MAP2K2, MAP2K3,
MAP2K7, MAP3K1, MAP3K10, MAP3K14, MAP3K19, MAP3K2, MAP3K3, MAP3K4, MAP3K5, MAP3K7, MAP3K8, MAP4K1, MAPK1, MAPK14, MAPK15, MAPK3, MAPK4, MAPK6, MAPK8, MAPK8IP1, MAPK8IP3, MAPKAPK2, MAPKAPK3, MAPKAPK5, MARCKS,
MARK2, MARK3, MARK4, MAST4, MEF2A, MEF2C, MEX3C, MINK1, MMS19, MSN, MUSK, MYC, MYH9, MYLK, MYLK3, MYLK4, NDUFA9, NEK10, NEK3, NEK4, NEK5, NEK6, NEK7, NEK8, NFATC4,
NFKB1, NIM1K, NOTCH1, NPM1, NPR1, NRBP2, NTRK1, OMG, PAICS, PAK1, PAK3, PAK4, PCLO, PDE4D, PDGFRA, PDIK1L, PDPK1, PDPK2P, PFAS, PFKFB1, PHKG2, PHLPP1, PIM3, PKDCC, PKM,
PKMYT1, PKN1, PKN3, PLEKHA7, PLK1, PLS3, PNCK, PRKAA1, PRKAA2, PRKAB1, PRKAB2, PRKACA, PRKACB, PRKAR1B, PRKAR2B, PRKCA, PRKCB, PRKCD, PRKCH, PRKCQ, PRKD1, PRKD3, PRKX, PRKY, PRSS3,
PSKH1, PSKH2, PSMD4, PTK2, PTK2B, PTK6, PTPN7, PTPRR, PXK, RAD23B, RAF1, RAPH1, REPS1, RET, ROS1, RPL27A, RPS6KA1, RPS6KA2, RPS6KA3, RPS6KA4, RPS6KA6, RPS6KB1, RPS6KC1, RPS6KL1, RSKR,
RUNX1T1, SBK1, SBK2, SBK3, SCYL1, SCYL2, SCYL3, SFN, SGK2, SGK3, SH3RF3, SHANK3, SHF, SIK1, SIRT1, SQSTM1, SRC, SRMS, SRPK2, SSH2, STAT1, STAT3, STK11, STK24, STK25,
STK26, STK3, STK31, STK32A, STK32B, STK32C, STK33, STK4, STK40, STKLD1, SUB1, SUMO1, SUMO2, SYK, TAP2, TARS1, TBCK, TEC, TEK, TESK2, TEX14, TGFBR1, TNK1, TP53, TRIB2,
TRIB3, TRIM28, TSSK2, TSSK3, TSSK6, TTBK1, TTN, TYK2, UBC, UBD, UIMC1, ULK1, ULK2, ULK4, USP39, USP8, VARS1, VCAM1, VCP, VCPIP1, WASF1, WEE2, YLPM1, YWHAB, YWHAE,
YWHAG, YWHAH, YWHAQ, YWHAZ

Set: Human gammaherpesvirus 4 BGLF4 protein (gene: BGLF4)
